microRNA set: AAGUUGG
Species: Gallus gallus
Database: miEAA, miRBase Seed family mature

microRNAs (1):
- gga-miR-7447-5p
